Organism: Homo sapiens
Source: Enrichr library ProteomicsDB 2020
Set type: proteins with high abundance in a cell line or tissue by mass spectrometry
Resource: https://www.proteomicsdb.org/

Genes (195):
CASZ1, UBXN2B, SHB, RPL18, INTS15, NF2, SNX24, MMADHC, SENP6, E2F3, RBM3, PLS3, FILIP1L, RPL4, TNRC6C, SNX7, PCGF3, METTL2A, MTCL2, CNN3, SULF2, TMSB4X, ADAT1, ITGB8, MAML1,
TRIM16, GSTM4, MICAL3, BARD1, SMS, PADI2, KDM6A, LMTK2, REST, PLXNA2, TPCN1, HCFC2, FHIP1A, FABP7, GRB10, FSCN1, PTMA, SQSTM1, DPYSL3, AFG2B, DPYSL4, TRIM4, CAST, TNC, NEFL,
CDC42EP3, TRERF1, RANGRF, ZFAND5, COL7A1, FCER1G, PEA15, TTC21B, YBX1, BAG3, MAGOH, NFIX, PRSS23, PRKAG2, PSMA5, RGL2, CCNDBP1, EFEMP1, COL5A2, NEDD4, MTPN, TBX3, RPS4X, BCOR, COL5A1,
DUT, PLOD2, SRSF10, EIF3B, NES, MANSC1, PHF12, DNAJB4, MAPDA, VCP, ARHGAP39, CNRIP1, TCEAL1, IFT20, ANKRD50, ASF1B, PDE1C, MED29, SACK1G, RPL5, MLLT11, PFDN5, S100A6, PBK, FAAP100,
S100A2, UAP1, SORBS2, KANK1, SNX14, EIF2AK1, RP9, ZBTB2, FBXL18, PPP3CC, EIF4A1, SNRPE, ANKMY2, RPL15, NDEL1, CRK, MPLKIP, UBE2B, PSMA2, CLIC4, EIF5A2, NCOR2, LAMA5, PGK1, PSMD2,
SREBF2, PTAR1, WWTR1, AP5Z1, CEP152, TXNDC17, ABI2, UBXN2A, EIF3J, RBMS1, ENAH, POLI, ITPKA, GLRX3, RBM23, GPN2, UPP1, TGFBI, PKLR, TNS3, GTF2IRD1, WDFY3, GCLM, CEP76, PRDX1,
MICALL2, SYNM, RPL26, CDK5RAP2, RPL12, TRIM44, EPC1, LIN54, PSPH, KIF3C, MAP1B, NFIB, LYST, CSPP1, PLAU, ARPC1A, KIF1B, RPL32, LRRK1, KHDRBS3, TXNRD1, UBE2H, USP33, PCGF5, AHDC1,
TUBA4A, UFD1, EIF1AX, CENPB, PEG10, FAM50A, SKA1, HSPB8, C1orf52, LARP6, UPRT, UCHL1, RTTN, ZYG11B, BRD1, ARL2BP, CBX6, RPL9P8, PALLD, PYGO2

Gene list: Glioma U-251 MG BTO:0002035 U251 NCI60
